# LHX9 (LIM homeobox 9)

Organism: Homo sapiens
Source: RegNetwork

Targets (3):
- LDB2 (LIM domain binding 2)
- SMAD2 (SMAD family member 2)
- SMURF1 (SMAD specific E3 ubiquitin protein ligase 1)
